Relations of Homo sapiens HNRNPA3 in curated interaction databases, through Pathway Commons

HNRNPA3 interacts with AAR2 (BioGRID) [PMID 28515276]; ACE (IntAct) [PMID 24502978]; ACE2 (BioGRID) [PMID 36057605]; ACLY (BioGRID) [PMID 35831314]; ACOT7 (IntAct) [PMID 24502978]; ACSBG1 (IntAct) [PMID 24502978]; ACTA1 (BioGRID) [PMID 35831314]; AGR2 (BioGRID) [PMID 30575818]; AHCY (IntAct) [PMID 28877994]; AHI1 (BioGRID) [PMID 35821088]; AHSA1 (IntAct) [PMID 24502978]; AIMP2 (BioGRID) [PMID 35546148]; ALDH1B1 (BioGRID) [PMID 35831314]; ANLN (BioGRID) [PMID 31586073]; ARFGEF1 (BioGRID) [PMID 35831314]; ARGLU1 (IntAct) [PMID 30698747]; ARHGDIA (IntAct/BioGRID) [PMID 17353931]; ARIH2 (BioGRID) [PMID 31253590]; ARMC12 (BioGRID) [PMID 30026490]; ARPC1B (BioGRID) [PMID 36380368]; ARRB1 (IntAct/BioGRID) [PMID 17620599]; ATAD2 (IntAct) [PMID 24502978]; ATF1 (BioGRID) [PMID 22939629, 26344197, 29884807, 35271311]; ATG12 (IntAct) [PMID 17353931]; ATG13 (BioGRID) [PMID 35271311].
HNRNPA3 interacts with ATP1B1 (BioGRID) [PMID 26344197]; ATP5F1A (BioGRID) [PMID 35831314]; ATP5F1B (BioGRID) [PMID 22939629, 35831314]; ATXN2L (BioGRID) [PMID 35831314]; BAG1 (BioGRID) [PMID 34428256]; BAP1 (BioGRID) [PMID 35446349]; BGLT3 (BioGRID) [PMID 32347575]; BIRC3 (BioGRID) [PMID 30948266]; BMI1 (IntAct/BioGRID) [PMID 34316702]; BRCA1 (BioGRID) [PMID 26831064]; BRD4 (BioGRID) [PMID 31239290, 35987950]; BRD7 (BioGRID) [PMID 30940648]; BTF3 (BioGRID) [PMID 33644029]; BTRC (BioGRID) [PMID 25900982, 36199071]; C1QBP (IntAct) [PMID 26184334]; C8orf82 (BioGRID) [PMID 32877691]; CAND1 (IntAct/BioGRID) [PMID 21145461]; CAPZB (BioGRID) [PMID 35271311]; CCNF (BioGRID) [PMID 36114006]; CD247 (IntAct) [PMID 24502978]; CD274 (BioGRID) [PMID 32941674]; CD81 (BioGRID) [PMID 23463506]; CDC37 (BioGRID) [PMID 16611982]; CDK9 (BioGRID) [PMID 26209609]; CELF1 (BioGRID) [PMID 29395067].
HNRNPA3 interacts with CEP135 (IntAct) [PMID 35709258]; CEP63 (IntAct) [PMID 35709258]; CFLAR (IntAct) [PMID 24502978]; CFTR (IntAct) [PMID 36012204]; CHCHD1 (BioGRID) [PMID 32877691]; CHD3 (BioGRID) [PMID 28977666]; CHD4 (BioGRID) [PMID 28977666]; CHMP2A (BioGRID) [PMID 26344197, 35831314]; CHMP4B (BioGRID) [PMID 31586073]; CHMP4C (BioGRID) [PMID 31586073]; CIT (BioGRID) [PMID 31586073]; CLK1 (BioGRID) [PMID 26167880]; CLTC (BioGRID) [PMID 35831314]; CNBP (IntAct/BioGRID) [PMID 17353931]; CNDP2 (BioGRID) [PMID 35831314]; COPB2 (BioGRID) [PMID 35271311]; COPS5 (IntAct/BioGRID) [PMID 21145461]; CPPED1 (BioGRID) [PMID 35831314]; CPSF1 (BioGRID) [PMID 33469008]; CPSF6 (BioGRID) [PMID 35271311]; CRB1 (IntAct) [PMID 26184334]; CRIP1 (BioGRID) [PMID 26344197]; CRY1 (IntAct/BioGRID) [PMID 23133559, 25756610]; CTBP1 (IntAct/BioGRID) [PMID 31041561, 35831314]; CTNNA1 (BioGRID) [PMID 35831314].
HNRNPA3 interacts with CTTN (IntAct) [PMID 28877994]; CUL1 (IntAct/BioGRID) [PMID 21145461]; CUL2 (IntAct/BioGRID) [PMID 21145461]; CUL3 (IntAct/BioGRID) [PMID 21145461, 35563538]; CUL4B (IntAct/BioGRID) [PMID 21145461, 28225217]; CUL5 (IntAct/BioGRID) [PMID 21145461, 35831314]; CUL7 (BioGRID) [PMID 24711643]; CYB5B (BioGRID) [PMID 26344197]; DARS1 (BioGRID) [PMID 35831314]; DAZL (BioGRID) [PMID 29395067]; DCPS (BioGRID) [PMID 29478914]; DCUN1D1 (IntAct/BioGRID) [PMID 21145461]; DDA1 (BioGRID) [PMID 37689310]; DDRGK1 (BioGRID) [PMID 32807901]; DDX17 (BioGRID/HPRD) [PMID 15848144, 26344197]; DDX21 (BioGRID) [PMID 35271311]; DDX23 (HPRD) [PMID 15848144]; DDX41 (IntAct) [PMID 25920683]; DDX5 (BioGRID/HPRD) [PMID 15848144, 35271311]; DDX6 (IntAct/BioGRID) [PMID 26184334, 35271311]; DHX15 (BioGRID) [PMID 35831314]; DHX9 (IntAct/BioGRID/HPRD) [PMID 15848144, 24502978, 35271311]; DIAPH1 (BioGRID) [PMID 35831314]; DNASE1L3 (IntAct) [PMID 24502978]; DNHD1 (IntAct) [PMID 24502978].
HNRNPA3 interacts with DOT1L (BioGRID) [PMID 35850772]; DPP4 (BioGRID) [PMID 34709727]; DTX2 (BioGRID) [PMID 35198878]; DUSP14 (BioGRID) [PMID 28675297]; ECT2 (BioGRID) [PMID 31586073]; EED (BioGRID) [PMID 24457600]; EEF1A1 (BioGRID) [PMID 35831314]; EEF1G (IntAct/BioGRID) [PMID 22939629, 24502978]; EEF2 (BioGRID) [PMID 22939629, 35831314]; EFTUD2 (BioGRID/HPRD) [PMID 15848144, 28515276]; EGFR (BioGRID) [PMID 26320552]; EIF4E (BioGRID) [PMID 35831314]; EIF4G1 (BioGRID) [PMID 35831314]; EIF5A (IntAct) [PMID 24502978]; ELAVL1 (BioGRID/HPRD) [PMID 15848144, 29395067, 35831314]; ESR1 (IntAct/BioGRID) [PMID 21182205]; EWSR1 (IntAct/BioGRID) [PMID 24502978, 24999758, 29884807]; EZH2 (BioGRID) [PMID 36517590]; FAF1 (BioGRID) [PMID 28443643]; FANCD2 (BioGRID) [PMID 31180492]; FASN (BioGRID) [PMID 35831314]; FASTKD3 (BioGRID) [PMID 32877691]; FBL (HPRD) [PMID 15848144]; FBP1 (BioGRID) [PMID 32041737]; FBXW11 (BioGRID) [PMID 25515538, 25900982].
HNRNPA3 interacts with FBXW7 (BioGRID) [PMID 33658012]; FDPS (BioGRID) [PMID 26344197]; FERMT2 (IntAct/BioGRID) [PMID 30021884]; FGF11 (BioGRID) [PMID 28027390]; FGR (IntAct/BioGRID) [PMID 31980649]; FKBP4 (BioGRID) [PMID 35831314]; FKBP5 (BioGRID) [PMID 35831314]; FLG2 (IntAct) [PMID 26184334]; FLNB (BioGRID) [PMID 35831314]; FN1 (BioGRID) [PMID 19738201]; FOXO1 (BioGRID) [PMID 36964488]; FUS (IntAct/BioGRID) [PMID 22939629, 26344197, 27460707, 29884807, 35271311]; FZR1 (BioGRID) [PMID 33306668]; G3BP1 (BioGRID) [PMID 26777405]; GABARAP (IntAct) [PMID 20562859]; GABARAPL1 (IntAct) [PMID 20562859]; GABARAPL2 (IntAct) [PMID 20562859]; GAPDH (BioGRID) [PMID 22939629]; GAS2 (IntAct/BioGRID) [PMID 30021884]; GATA4 (BioGRID) [PMID 35182466]; GCN1 (BioGRID) [PMID 22939629]; GGCT (BioGRID) [PMID 35831314]; GLDC (BioGRID) [PMID 34244482]; GRSF1 (BioGRID) [PMID 29395067, 32877691]; H1-10 (HPRD) [PMID 15848144].
HNRNPA3 interacts with H1-2 (HPRD) [PMID 15848144]; H2AZ2 (IntAct) [PMID 24502978]; H2BC3 (BioGRID) [PMID 27248496]; H3C1 (IntAct/BioGRID) [PMID 29568061]; H3C10 (IntAct/BioGRID) [PMID 29568061]; H3C11 (IntAct/BioGRID) [PMID 29568061]; H3C12 (IntAct/BioGRID) [PMID 29568061]; H3C2 (IntAct/BioGRID) [PMID 29568061]; H3C3 (IntAct/BioGRID) [PMID 29568061]; H3C4 (IntAct/BioGRID) [PMID 29568061]; H3C6 (IntAct/BioGRID) [PMID 29568061]; H3C7 (IntAct/BioGRID) [PMID 29568061]; H3C8 (IntAct/BioGRID) [PMID 29568061]; H4C1 (IntAct/BioGRID) [PMID 24502978, 27248496, 30804502]; H4C11 (IntAct/BioGRID) [PMID 24502978, 27248496, 30804502]; H4C12 (IntAct/BioGRID) [PMID 24502978, 27248496, 30804502]; H4C13 (IntAct/BioGRID) [PMID 24502978, 27248496, 30804502]; H4C14 (IntAct/BioGRID) [PMID 24502978, 27248496, 30804502]; H4C15 (IntAct/BioGRID) [PMID 24502978, 27248496, 30804502]; H4C16 (IntAct/BioGRID) [PMID 24502978, 27248496, 30804502]; H4C2 (IntAct/BioGRID) [PMID 24502978, 27248496, 30804502]; H4C3 (IntAct/BioGRID) [PMID 24502978, 27248496, 30804502]; H4C4 (IntAct/BioGRID) [PMID 24502978, 27248496, 30804502]; H4C5 (IntAct/BioGRID) [PMID 24502978, 27248496, 30804502]; H4C6 (IntAct/BioGRID) [PMID 24502978, 27248496, 30804502].
HNRNPA3 interacts with H4C8 (IntAct/BioGRID) [PMID 24502978, 27248496, 30804502]; H4C9 (IntAct/BioGRID) [PMID 24502978, 27248496, 30804502]; HDAC5 (BioGRID) [PMID 21081666]; HDGF (IntAct/BioGRID) [PMID 21907836]; HEMGN (IntAct) [PMID 22712502]; HEXIM1 (BioGRID) [PMID 29845934]; HMGB1 (IntAct/BioGRID) [PMID 29721183]; HNRNPA1 (IntAct/BioGRID/HPRD) [PMID 15848144, 25324306, 26184334, 26496610, 30021884, 34079125]; HNRNPA1L2 (IntAct/BioGRID) [PMID 22939629, 30021884]; HNRNPA2B1 (IntAct/BioGRID/HPRD) [PMID 15848144, 22939629, 26184334, 30021884, 35271311, 35831314]; HNRNPAB (BioGRID) [PMID 26344197, 35831314]; HNRNPC (BioGRID/HPRD) [PMID 15848144, 35271311, 35831314]; HNRNPCL2 (IntAct) [PMID 24502978]; HNRNPD (BioGRID) [PMID 22939629, 26318153, 26344197]; HNRNPDL (BioGRID) [PMID 22939629]; HNRNPF (BioGRID) [PMID 26344197]; HNRNPH1 (IntAct/BioGRID) [PMID 22939629, 24502978, 26344197, 26760575, 35271311]; HNRNPH2 (IntAct/BioGRID) [PMID 26344197, 26496610]; HNRNPH3 (BioGRID) [PMID 26344197]; HNRNPK (BioGRID/HPRD) [PMID 15848144, 22939629]; HNRNPL (BioGRID/HPRD) [PMID 15848144, 22939629, 28611215, 35271311]; HNRNPM (BioGRID) [PMID 35831314]; HNRNPR (HPRD) [PMID 15848144]; HNRNPU (IntAct/BioGRID/HPRD) [PMID 15848144, 22939629, 24502978, 35831314]; HSD17B10 (BioGRID) [PMID 26344197].
HNRNPA3 interacts with HSPA5 (IntAct/BioGRID) [PMID 22939629, 24189400]; HSPA8 (BioGRID) [PMID 22939629, 32687490]; HSPH1 (BioGRID) [PMID 35831314]; HTRA4 (IntAct/BioGRID) [PMID 31470122]; ICAM1 (BioGRID) [PMID 23463506]; IFI44L (HPRD) [PMID 15848144]; IFIT3 (IntAct/BioGRID) [PMID 21642987]; IGF2BP1 (IntAct/BioGRID) [PMID 19029303, 35271311]; IGF2BP2 (BioGRID) [PMID 29395067]; IGF2BP3 (BioGRID) [PMID 35031058]; IGSF8 (BioGRID) [PMID 23463506]; IKZF1 (BioGRID) [PMID 35583604]; IKZF3 (BioGRID) [PMID 35583604]; IL7R (BioGRID) [PMID 23151878]; ILF3 (BioGRID) [PMID 29395067, 35271311]; INS (BioGRID) [PMID 32457219]; IQANK1 (IntAct) [PMID 24502978]; ISG15 (BioGRID) [PMID 33024031]; ITFG1 (BioGRID) [PMID 25437307]; ITGA4 (BioGRID) [PMID 22623428]; ITPA (BioGRID) [PMID 26344197]; ITSN2 (BioGRID) [PMID 35831314]; JUN (IntAct) [PMID 25609649]; KIF14 (BioGRID) [PMID 31586073]; KIF20A (BioGRID) [PMID 31586073].
HNRNPA3 interacts with KIF23 (BioGRID) [PMID 31586073]; LARP1 (BioGRID) [PMID 35831314]; LARP7 (BioGRID) [PMID 29845934]; LGALS9 (BioGRID) [PMID 31995728]; LIN28A (IntAct/BioGRID) [PMID 24778252, 34816099]; LMNA (BioGRID) [PMID 25948554, 35831314]; LMNB1 (BioGRID) [PMID 35271311]; LRPPRC (IntAct) [PMID 24502978]; LRRK2 (IntAct) [PMID 31046837]; LSM14A (BioGRID) [PMID 35271311]; LTK (IntAct/BioGRID) [PMID 35384245]; MACROH2A1 (IntAct) [PMID 24502978]; MALAT1 (BioGRID) [PMID 28973437]; MAP1LC3A (IntAct) [PMID 20562859]; MAP1LC3B (IntAct/BioGRID) [PMID 20562859, 33545068]; MAP4K3 (BioGRID) [PMID 32640226]; MAPT (IntAct) [PMID 26269332, 35063084]; MATR3 (IntAct/BioGRID) [PMID 26496610, 29511296, 29884807]; MAU2 (BioGRID) [PMID 31010829]; MCCC2 (BioGRID) [PMID 35831314]; MCM2 (BioGRID) [PMID 25963833]; MCM5 (BioGRID) [PMID 25963833]; MDH2 (BioGRID) [PMID 32877691]; MEPCE (BioGRID) [PMID 29845934]; MERTK (IntAct/BioGRID) [PMID 35384245].
HNRNPA3 interacts with METTL14 (IntAct/BioGRID) [PMID 29507755]; METTL17 (BioGRID) [PMID 32877691]; METTL3 (IntAct/BioGRID) [PMID 29507755]; MICALL2 (BioGRID) [PMID 36307841]; MIR1-1 (BioGRID) [PMID 28431233]; MIR1-2 (BioGRID) [PMID 28431233]; MIR106A (BioGRID) [PMID 28431233]; MIR106B (BioGRID) [PMID 28431233]; MIR107 (BioGRID) [PMID 28431233]; MIR10B (BioGRID) [PMID 28431233]; MIR122 (BioGRID) [PMID 28431233]; MIR128-1 (BioGRID) [PMID 28431233]; MIR128-2 (BioGRID) [PMID 28431233]; MIR138-1 (BioGRID) [PMID 28431233]; MIR138-2 (BioGRID) [PMID 28431233]; MIR140 (BioGRID) [PMID 28431233]; MIR141 (BioGRID) [PMID 28431233]; MIR143 (BioGRID) [PMID 28431233]; MIR145 (BioGRID) [PMID 28431233]; MIR155 (BioGRID) [PMID 28431233]; MIR15A (BioGRID) [PMID 28431233]; MIR15B (BioGRID) [PMID 28431233]; MIR16-1 (BioGRID) [PMID 28431233]; MIR16-2 (BioGRID) [PMID 28431233]; MIR17 (BioGRID) [PMID 28431233].
HNRNPA3 interacts with MIR18A (BioGRID) [PMID 28431233]; MIR18B (BioGRID) [PMID 28431233]; MIR199A1 (BioGRID) [PMID 28431233]; MIR199A2 (BioGRID) [PMID 28431233]; MIR19A (BioGRID) [PMID 28431233]; MIR19B1 (BioGRID) [PMID 28431233]; MIR19B2 (BioGRID) [PMID 28431233]; MIR200A (BioGRID) [PMID 28431233]; MIR200B (BioGRID) [PMID 28431233]; MIR200C (BioGRID) [PMID 28431233]; MIR205 (BioGRID) [PMID 28431233]; MIR206 (BioGRID) [PMID 28431233]; MIR20A (BioGRID) [PMID 28431233]; MIR20B (BioGRID) [PMID 28431233]; MIR21 (BioGRID) [PMID 28431233]; MIR214 (BioGRID) [PMID 28431233]; MIR221 (BioGRID) [PMID 28431233]; MIR222 (BioGRID) [PMID 28431233]; MIR25 (BioGRID) [PMID 28431233]; MIR29A (BioGRID) [PMID 28431233]; MIR29B1 (BioGRID) [PMID 28431233]; MIR29B2 (BioGRID) [PMID 28431233]; MIR29C (BioGRID) [PMID 28431233]; MIR31 (BioGRID) [PMID 28431233]; MIR34A (BioGRID) [PMID 28431233].
HNRNPA3 interacts with MIR34B (BioGRID) [PMID 28431233]; MIR34C (BioGRID) [PMID 28431233]; MIR363 (BioGRID) [PMID 28431233]; MIR429 (BioGRID) [PMID 28431233]; MIR451A (BioGRID) [PMID 28431233]; MIR7-2 (BioGRID) [PMID 28431233]; MIR7-3 (BioGRID) [PMID 28431233]; MIR9-1 (BioGRID) [PMID 28431233]; MIR9-2 (BioGRID) [PMID 28431233]; MIR9-3 (BioGRID) [PMID 28431233]; MIR92A1 (BioGRID) [PMID 28431233]; MIR92A2 (BioGRID) [PMID 28431233]; MIR93 (BioGRID) [PMID 28431233]; MIR98 (BioGRID) [PMID 28431233]; MIRLET7A1 (BioGRID) [PMID 28431233]; MIRLET7A2 (BioGRID) [PMID 28431233]; MIRLET7A3 (BioGRID) [PMID 28431233]; MIRLET7B (BioGRID) [PMID 28431233]; MIRLET7C (BioGRID) [PMID 28431233]; MIRLET7D (BioGRID) [PMID 28431233]; MIRLET7E (BioGRID) [PMID 28431233]; MIRLET7F1 (BioGRID) [PMID 28431233]; MIRLET7F2 (BioGRID) [PMID 28431233]; MIRLET7G (BioGRID) [PMID 28431233]; MIRLET7I (BioGRID) [PMID 28431233].
HNRNPA3 interacts with MKI67 (HPRD) [PMID 15848144]; MRPL58 (BioGRID) [PMID 32877691]; MRPS12 (BioGRID) [PMID 32877691]; MRPS26 (BioGRID) [PMID 22939629, 32877691]; MRRF (BioGRID) [PMID 32877691]; MTDH (BioGRID) [PMID 22199357]; MTERF3 (BioGRID) [PMID 32877691]; MTIF3 (BioGRID) [PMID 32877691]; MTRES1 (BioGRID) [PMID 32877691]; MYC (BioGRID) [PMID 29467282, 35013218, 36424410]; MYCN (BioGRID) [PMID 35013218]; MYLK2 (IntAct/BioGRID) [PMID 31980649]; MYO6 (IntAct/BioGRID) [PMID 29467281]; NAP1L1 (IntAct) [PMID 24502978]; NAPA (IntAct) [PMID 28877994]; NAPG (IntAct) [PMID 28877994]; NBEAL2 (IntAct) [PMID 29187380]; NCBP1 (IntAct) [PMID 32960270]; NCBP2 (IntAct) [PMID 32960270]; NCBP3 (IntAct) [PMID 32960270]; NCL (HPRD) [PMID 15848144]; NDN (IntAct/BioGRID) [PMID 32529326]; NEDD8 (IntAct/BioGRID) [PMID 21145461]; NEK4 (IntAct/BioGRID) [PMID 25798074]; NFX1 (BioGRID) [PMID 31059266].
HNRNPA3 interacts with NGB (BioGRID) [PMID 31405213]; NGRN (BioGRID) [PMID 32877691]; NLGN1 (IntAct) [PMID 24502978]; NMRAL1 (BioGRID) [PMID 31796584]; NOLC1 (IntAct/HPRD) [PMID 15848144, 24502978]; NONO (BioGRID/HPRD) [PMID 15848144, 26344197]; NOP2 (HPRD) [PMID 15848144]; NPM1 (IntAct/HPRD) [PMID 15848144, 24502978]; NR2C2 (BioGRID) [PMID 30463901]; NR5A1 (IntAct) [PMID 24635384]; NSUN2 (BioGRID) [PMID 35831314]; NSUN5P2 (IntAct) [PMID 24502978]; NTRK1 (BioGRID) [PMID 25921289]; NUDC (BioGRID) [PMID 35831314]; NUDCD2 (BioGRID) [PMID 32665550]; NUP205 (IntAct) [PMID 24502978]; NUPR1 (BioGRID) [PMID 32780723]; OASL (IntAct/BioGRID) [PMID 30833792]; OBSL1 (BioGRID) [PMID 24711643]; OTULIN (BioGRID) [PMID 35831314]; OVOL2 (BioGRID) [PMID 35896951]; PABPC1 (BioGRID) [PMID 29395067]; PABPC5 (BioGRID) [PMID 33961781]; PAIP2 (BioGRID) [PMID 29395067]; PAK2 (BioGRID) [PMID 35831314].
HNRNPA3 interacts with PAK4 (IntAct) [PMID 29100370]; PAN2 (BioGRID) [PMID 23398456]; PANK3 (BioGRID) [PMID 35831314]; PARP1 (HPRD) [PMID 15848144]; PCBP1 (BioGRID) [PMID 27684187]; PDIA3 (BioGRID) [PMID 35831314]; PER2 (BioGRID) [PMID 35122331]; PFKL (BioGRID) [PMID 35831314]; PGK1 (BioGRID) [PMID 26344197]; PGR (IntAct) [PMID 33846359]; PHB1 (BioGRID) [PMID 27025967]; PHB2 (BioGRID) [PMID 26344197]; PHF6 (BioGRID) [PMID 22720776]; PHGDH (IntAct) [PMID 28877994]; PIAS1 (HPRD) [PMID 15848144]; PIH1D1 (BioGRID) [PMID 28515276]; PINK1 (BioGRID) [PMID 31300519]; PLEKHA4 (BioGRID) [PMID 31091453]; PLEKHA7 (IntAct) [PMID 28877994]; PLOD1 (BioGRID) [PMID 33961781, 35831314]; PLPBP (BioGRID) [PMID 26344197]; PMPCB (BioGRID) [PMID 32877691]; POC5 (IntAct) [PMID 35709258]; POLR1E (IntAct) [PMID 17353931]; PPIE (BioGRID) [PMID 27684187].
HNRNPA3 interacts with PPP1R12A (BioGRID) [PMID 35831314]; PRC1 (BioGRID) [PMID 31586073]; PRKDC (IntAct/HPRD) [PMID 15848144, 24502978]; PRKN (BioGRID) [PMID 24244333, 35256949, 35509820]; PRMT1 (BioGRID) [PMID 16879614, 34728620]; PRMT8 (BioGRID) [PMID 18320585, 33961781]; PRNP (IntAct/BioGRID) [PMID 29791485]; PRP4K (BioGRID) [PMID 35271311]; PRPF8 (HPRD) [PMID 15848144]; PRRC2C (BioGRID) [PMID 35831314]; PSMA3 (BioGRID) [PMID 30009671]; PSMD11 (BioGRID) [PMID 35831314]; PSPC1 (BioGRID) [PMID 35271311]; PTBP1 (BioGRID) [PMID 22939629, 26344197]; PTEN (BioGRID) [PMID 31685992]; PTMA (BioGRID) [PMID 30719818]; PTPN11 (IntAct) [PMID 35384245]; PUF60 (IntAct/BioGRID) [PMID 17353931]; PWP2 (IntAct) [PMID 24502978]; RAB10 (BioGRID) [PMID 26344197]; RAB1A (IntAct/BioGRID) [PMID 22939629, 24502978]; RAB5A (IntAct/BioGRID) [PMID 31980649]; RAB7A (BioGRID) [PMID 26344197]; RAD21 (BioGRID) [PMID 22145905]; RALY (IntAct) [PMID 24502978].
HNRNPA3 interacts with RALYL (IntAct) [PMID 24502978]; RBM14 (BioGRID) [PMID 35271311]; RBM39 (BioGRID) [PMID 28302793, 35271311]; RBM42 (BioGRID) [PMID 35271311]; RBM45 (IntAct/BioGRID) [PMID 26979993]; RBM6 (BioGRID) [PMID 35271311]; RBM8A (BioGRID) [PMID 35271311]; RBMS1 (BioGRID) [PMID 29395067]; RBMX (BioGRID) [PMID 35271311]; RBX1 (BioGRID) [PMID 30349055]; RC3H1 (BioGRID) [PMID 29395067]; RECQL4 (BioGRID) [PMID 29229926]; REST (BioGRID) [PMID 27976729]; RHOBTB1 (BioGRID) [PMID 31871319]; RIC1 (IntAct) [PMID 24502978]; RIOK1 (BioGRID) [PMID 21081503]; RIPK2 (IntAct) [PMID 17353931]; RNF113A (BioGRID) [PMID 35819319]; RNF2 (BioGRID) [PMID 24457600]; RNF4 (BioGRID) [PMID 29180619, 32521226]; RNF43 (BioGRID) [PMID 34702444]; ROR1 (IntAct/BioGRID) [PMID 35384245]; RPA1 (BioGRID) [PMID 24332808]; RPA2 (BioGRID) [PMID 24332808]; RPA3 (BioGRID) [PMID 24332808].
HNRNPA3 interacts with RPL29 (IntAct) [PMID 26184334]; RPLP2 (BioGRID) [PMID 22939629]; RPN1 (IntAct) [PMID 28877994]; RPRD1B (IntAct) [PMID 28877994]; RPS13 (BioGRID) [PMID 22939629]; RPS16 (BioGRID) [PMID 35271311]; RPS27A (IntAct) [PMID 24502978]; RPS28 (BioGRID) [PMID 22939629]; RPS3 (IntAct) [PMID 26184334]; RPS4X (IntAct) [PMID 26184334]; RPS8 (IntAct) [PMID 26184334]; RPSA (IntAct) [PMID 28877994]; RRBP1 (IntAct) [PMID 28877994]; RSPRY1 (IntAct) [PMID 28877994]; RSU1 (BioGRID) [PMID 26344197]; RTCB (BioGRID) [PMID 35271311]; SAFB (IntAct) [PMID 28877994]; SCARNA22 (BioGRID) [PMID 22751105]; SDC4 (IntAct) [PMID 28877994]; SEC13 (IntAct) [PMID 28877994]; SEC23A (IntAct) [PMID 28877994]; SEC23B (IntAct) [PMID 28877994]; SEC24C (IntAct) [PMID 28877994]; SEH1L (IntAct) [PMID 28877994]; SEMA7A (IntAct) [PMID 28877994].
HNRNPA3 interacts with SEPHS1 (IntAct) [PMID 28877994]; SEPTIN2 (IntAct) [PMID 28877994]; SEPTIN7 (IntAct) [PMID 28877994]; SERPINB2 (BioGRID) [PMID 35831314]; SERPINH1 (IntAct) [PMID 28877994]; SET (IntAct) [PMID 28877994]; SETD1A (IntAct) [PMID 28877994]; SF1 (IntAct) [PMID 28877994]; SF3A1 (BioGRID) [PMID 35271311]; SF3A2 (IntAct/BioGRID) [PMID 17332742]; SF3B1 (HPRD) [PMID 15848144]; SF3B3 (IntAct/HPRD) [PMID 15848144, 24502978]; SFPQ (IntAct/BioGRID/HPRD) [PMID 15848144, 26344197, 28877994]; SGF29 (IntAct) [PMID 28877994]; SGTA (IntAct) [PMID 28877994]; SH2D4A (BioGRID) [PMID 35831314]; SH3GL1 (IntAct) [PMID 28877994]; SH3KBP1 (IntAct) [PMID 28877994]; SHKBP1 (IntAct) [PMID 28877994]; SIPA1L3 (IntAct) [PMID 28877994]; SIRT7 (BioGRID) [PMID 22586326]; SKOR1 (IntAct) [PMID 24502978]; SLBP (IntAct) [PMID 28877994]; SLC25A5 (IntAct) [PMID 24502978]; SMAD2 (IntAct) [PMID 20195357].
HNRNPA3 interacts with SMARCB1 (IntAct) [PMID 30108113]; SMN1 (IntAct) [PMID 28877994]; SMN2 (IntAct) [PMID 28877994]; SMTN (IntAct) [PMID 28877994]; SMURF1 (BioGRID) [PMID 23184937]; SNAI1 (BioGRID) [PMID 29331416]; SNRNP200 (HPRD) [PMID 15848144]; SNRNP40 (BioGRID) [PMID 37689310]; SNRNP70 (IntAct/BioGRID) [PMID 28877994, 29802200]; SNRPA (BioGRID) [PMID 35271311]; SNRPA1 (HPRD) [PMID 15848144]; SNRPB (BioGRID) [PMID 35271311]; SNRPC (BioGRID) [PMID 35271311]; SNRPF (BioGRID) [PMID 35271311]; SNW1 (IntAct/BioGRID) [PMID 20467437, 28877994]; SNX9 (IntAct) [PMID 28877994]; SORBS1 (IntAct) [PMID 28877994]; SORBS2 (IntAct) [PMID 28877994]; SOX2 (BioGRID) [PMID 21280222, 34732716]; SPINT1 (IntAct) [PMID 28877994]; SPOP (BioGRID) [PMID 32905556]; SPRTN (BioGRID) [PMID 33567341]; SPTAN1 (IntAct) [PMID 28877994]; SPTBN1 (IntAct) [PMID 28877994]; SQSTM1 (IntAct) [PMID 28877994].
HNRNPA3 interacts with SRC (IntAct) [PMID 28877994]; SREK1 (BioGRID/HPRD) [PMID 14559993]; SRP9 (BioGRID) [PMID 35271311]; SRPK2 (BioGRID) [PMID 26167880]; SRRM2 (IntAct/BioGRID) [PMID 22939629, 28877994]; SRRT (IntAct) [PMID 28877994]; SRSF1 (HPRD) [PMID 15848144]; SSB (BioGRID) [PMID 35831314]; SSBP1 (BioGRID) [PMID 32877691]; SSR1 (IntAct) [PMID 28877994]; SSRP1 (BioGRID) [PMID 35271311]; STARD9 (IntAct/BioGRID) [PMID 30021884]; STAU1 (BioGRID) [PMID 23125841, 30948266]; STIP1 (BioGRID) [PMID 33239621]; STK24 (IntAct/BioGRID) [PMID 17353931]; STOML2 (IntAct) [PMID 28877994]; STON2 (IntAct) [PMID 28877994]; SYNCRIP (BioGRID) [PMID 22939629]; TAF15 (BioGRID) [PMID 29884807]; TARDBP (BioGRID) [PMID 20020773]; TAX1BP1 (BioGRID) [PMID 33545068]; TBCB (BioGRID) [PMID 35831314]; TBRG4 (BioGRID) [PMID 32877691]; TCOF1 (HPRD) [PMID 15848144]; TCP1 (BioGRID) [PMID 35831314].
HNRNPA3 interacts with TIPARP (BioGRID) [PMID 35439318]; TLN1 (BioGRID) [PMID 35831314]; TMF1 (IntAct) [PMID 24502978]; TMPO (BioGRID) [PMID 28902428]; TNIK (IntAct) [PMID 17353931]; TNIP2 (BioGRID) [PMID 27609421]; TNPO1 (BioGRID) [PMID 35271311]; TOMM5 (BioGRID) [PMID 31536960]; TOP1 (IntAct/BioGRID/HPRD) [PMID 15848144, 35271311]; TOP2A (HPRD) [PMID 15848144]; TOP3B (BioGRID) [PMID 34709727]; TP63 (IntAct/BioGRID) [PMID 20085233]; TRIM25 (IntAct/BioGRID) [PMID 22810585, 29117863, 35831314]; TRIM31 (BioGRID) [PMID 34650049]; TRIM50 (BioGRID) [PMID 28431233]; TRIM67 (BioGRID) [PMID 36215168]; TRUB2 (BioGRID) [PMID 32877691]; TUBA1A (IntAct) [PMID 27291054]; TUBB3 (IntAct) [PMID 27291054]; TXLNA (BioGRID) [PMID 35831314]; TXNRD1 (BioGRID) [PMID 35831314]; U2AF2 (BioGRID) [PMID 26641092]; UBA1 (BioGRID) [PMID 35831314]; UBC (BioGRID) [PMID 16196087]; UBE2N (BioGRID) [PMID 26344197].
HNRNPA3 interacts with UBQLN2 (IntAct/BioGRID) [PMID 25616961, 30442662]; UFL1 (BioGRID) [PMID 32807901]; UPF1 (BioGRID) [PMID 35271311]; UQCRC2 (BioGRID) [PMID 26344197]; USE1 (IntAct) [PMID 19369418]; USP14 (BioGRID) [PMID 30425250]; USP37 (BioGRID) [PMID 26299517]; VCAM1 (IntAct/BioGRID) [PMID 19738201, 22623428]; VHL (BioGRID) [PMID 21942715]; VRK1 (BioGRID) [PMID 28927264]; WDR5 (BioGRID) [PMID 33022573, 35831314]; WDR76 (BioGRID) [PMID 27248496]; WDR77 (BioGRID) [PMID 28977470]; WWOX (BioGRID) [PMID 24550385]; WWP2 (BioGRID) [PMID 31048545]; XRN2 (BioGRID) [PMID 29395067]; YWHAE (IntAct/BioGRID) [PMID 20462248, 26184334]; ZBTB1 (BioGRID) [PMID 24657165]; ZBTB18 (IntAct) [PMID 35800763]; ZC3H18 (IntAct/BioGRID) [PMID 29298432]; ZFAND6 (BioGRID) [PMID 26344197]; ZNF185 (BioGRID) [PMID 35831314]; ZRANB1 (BioGRID) [PMID 35944360].
HNRNPA3 is in a complex with ALYREF (CORUM) [PMID 11991638]; AQR (CORUM) [PMID 11991638]; CACTIN (CORUM) [PMID 11991638]; CDC40 (CORUM) [PMID 11991638]; CDC5L (CORUM) [PMID 11991638]; CRNKL1 (CORUM) [PMID 11991638]; CWC15 (CORUM) [PMID 11991638]; CWC22 (CORUM) [PMID 11991638]; CWC27 (CORUM) [PMID 11991638]; DDX23 (CORUM) [PMID 11991638]; DDX41 (CORUM) [PMID 11991638]; DDX5 (CORUM) [PMID 11991638]; DHX35 (CORUM) [PMID 11991638]; DHX38 (CORUM) [PMID 11991638]; DHX8 (CORUM) [PMID 11991638]; EFTUD2 (CORUM) [PMID 11991638]; EIF4A3 (CORUM) [PMID 11991638]; ESS2 (CORUM) [PMID 11991638]; FRG1 (CORUM) [PMID 11991638]; GPATCH1 (CORUM) [PMID 11991638]; HNRNPA1 (CORUM) [PMID 11991638]; HNRNPA2B1 (CORUM) [PMID 11991638]; HNRNPC (CORUM) [PMID 11991638]; HNRNPF (CORUM) [PMID 11991638]; HNRNPH1 (CORUM) [PMID 11991638].
HNRNPA3 is in a complex with HNRNPK (CORUM) [PMID 11991638]; HNRNPM (CORUM) [PMID 11991638]; HNRNPR (CORUM) [PMID 11991638]; HNRNPU (CORUM) [PMID 11991638]; ISY1 (CORUM) [PMID 11991638]; LSM2 (CORUM) [PMID 11991638]; LSM3 (CORUM) [PMID 11991638]; MAGOH (CORUM) [PMID 11991638]; MTREX (CORUM) [PMID 11991638]; PABPC1 (CORUM) [PMID 11991638]; PLRG1 (CORUM) [PMID 11991638]; PNN (CORUM) [PMID 11991638]; PPIE (CORUM) [PMID 11991638]; PPIL1 (CORUM) [PMID 11991638]; PPIL3 (CORUM) [PMID 11991638]; PPWD1 (CORUM) [PMID 11991638]; PRP4K (CORUM) [PMID 11991638]; PRPF19 (CORUM) [PMID 11991638]; PRPF6 (CORUM) [PMID 11991638]; PRPF8 (CORUM) [PMID 11991638]; RALY (CORUM) [PMID 11991638]; RBM22 (CORUM) [PMID 11991638]; RBM8A (CORUM) [PMID 11991638]; RBMX (CORUM) [PMID 11991638]; SART1 (CORUM) [PMID 11991638].
HNRNPA3 is in a complex with SF3A1 (CORUM) [PMID 11991638]; SF3A2 (CORUM) [PMID 11991638]; SF3A3 (CORUM) [PMID 11991638]; SF3B1 (CORUM) [PMID 11991638]; SF3B2 (CORUM) [PMID 11991638]; SF3B3 (CORUM) [PMID 11991638]; SLU7 (CORUM) [PMID 11991638]; SNRNP200 (CORUM) [PMID 11991638]; SNRNP40 (CORUM) [PMID 11991638]; SNRPA1 (CORUM) [PMID 11991638]; SNRPB (CORUM) [PMID 11991638]; SNRPB2 (CORUM) [PMID 11991638]; SNRPD1 (CORUM) [PMID 11991638]; SNRPD2 (CORUM) [PMID 11991638]; SNRPD3 (CORUM) [PMID 11991638]; SNRPE (CORUM) [PMID 11991638]; SNRPF (CORUM) [PMID 11991638]; SNRPG (CORUM) [PMID 11991638]; SNW1 (CORUM) [PMID 11991638]; SRRM1 (CORUM) [PMID 11991638]; SRRM2 (CORUM) [PMID 11991638]; SRSF1 (CORUM) [PMID 11991638]; SYF2 (CORUM) [PMID 11991638]; SYNCRIP (CORUM) [PMID 11991638]; TFIP11 (CORUM) [PMID 11991638].
HNRNPA3 is in a complex with U2AF1 (CORUM) [PMID 11991638]; WDR83 (CORUM) [PMID 11991638]; XAB2 (CORUM) [PMID 11991638]; ZCCHC8 (CORUM) [PMID 11991638].